Gene list: PMC7873566 F3
Species: Homo sapiens
Database: Enrichr library PFOCR Pathways 2023
Study: PMC7873566
Set type: genes read from a pathway figure of a published paper
Resource: https://pfocr.wikipathways.org/

Genes (19):
IRAK1 MAP3K3 IRAK2 IRAK4 PTGS2 IL1R2 MAK IL18 TRAF6 CXCL8 TAB2 AK1 IL1R1 TOLLIP TAB3 TNF UBC NFKBIA TAB1
